Organism: Homo sapiens
Source: Harmonizome dataset Sanger Dependency Map Cancer Cell Line Proteomics
Set type: cell line
Association: gene-cell line associations by differential expression of genes across cell lines
Measurement: protein expression by mass spectrometry

Higher abundance (99):
- ACTN1 (actinin alpha 1)
- ADGB (androglobin)
- AKAP12 (A-kinase anchoring protein 12)
- ALAD (aminolevulinate dehydratase)
- ANLN (anillin, actin binding protein)
- AP2A1 (adaptor related protein complex 2 subunit alpha 1)
- ARHGAP4 (Rho GTPase activating protein 4)
- ARNT (aryl hydrocarbon receptor nuclear translocator)
- CEP76 (centrosomal protein 76)
- CHEK1 (checkpoint kinase 1)
- COL10A1 (collagen type X alpha 1 chain)
- CPA4 (carboxypeptidase A4)
- CUL4B (cullin 4B)
- DCBLD2 (discoidin, CUB and LCCL domain containing 2)
- DPP9 (dipeptidyl peptidase 9)
- ECI2 (enoyl-CoA delta isomerase 2)
- ENG (endoglin)
- EVC2 (EvC ciliary complex subunit 2)
- FBLIM1 (filamin binding LIM protein 1)
- FHL2 (four and a half LIM domains 2)
- FLNC (filamin C)
- GSK3A (glycogen synthase kinase 3 alpha)
- HDLBP (high density lipoprotein binding protein)
- HEATR5B (HEAT repeat containing 5B)
- ILK (integrin linked kinase)
- IQGAP3 (IQ motif containing GTPase activating protein 3)
- IRAK1 (interleukin 1 receptor associated kinase 1)
- KDM4E (lysine demethylase 4E)
- KIF20A (kinesin family member 20A)
- KPNA2 (karyopherin subunit alpha 2)
- KPNA7 (karyopherin subunit alpha 7)
- LARP4 (La ribonucleoprotein 4)
- LRRC20 (leucine rich repeat containing 20)
- LRRC38 (leucine rich repeat containing 38)
- MYH11 (myosin heavy chain 11)
- NCDN (neurochondrin)
- NEK5 (NIMA related kinase 5)
- NOSIP (nitric oxide synthase interacting protein)
- OR7E7P (olfactory receptor family 7 subfamily E member 7 pseudogene)
- PABPC1L (poly(A) binding protein cytoplasmic 1 like)
- PALLD (palladin, cytoskeletal associated protein)
- PALM2AKAP2 (PALM2 and AKAP2 fusion)
- PARVA (parvin alpha)
- PAWR (pro-apoptotic WT1 regulator)
- PCF11 (PCF11 cleavage and polyadenylation factor subunit)
- PDLIM5 (PDZ and LIM domain 5)
- PDLIM7 (PDZ and LIM domain 7)
- PEX3 (peroxisomal biogenesis factor 3)
- PLAUR (plasminogen activator, urokinase receptor)
- PODXL (podocalyxin like)
- POLR3F (RNA polymerase III subunit F)
- PPME1 (protein phosphatase methylesterase 1)
- PPP1R13L (protein phosphatase 1 regulatory subunit 13 like)
- PSMD2 (proteasome 26S subunit ubiquitin receptor, non-ATPase 2)
- PTPN12 (protein tyrosine phosphatase non-receptor type 12)
- PTX3 (pentraxin 3)
- PWP1 (PWP1 homolog, endonuclein)
- RANGAP1 (Ran GTPase activating protein 1)
- RCN3 (reticulocalbin 3)
- RIC8A (RIC8 guanine nucleotide exchange factor A)
- RPAIN (RPA interacting protein)
- RPL10A (ribosomal protein L10a)
- RPL11 (ribosomal protein L11)
- RPL12 (ribosomal protein L12)
- RPL13 (ribosomal protein L13)
- RPL14 (ribosomal protein L14)
- RPL23 (ribosomal protein L23)
- RPL26 (ribosomal protein L26)
- RPL30 (ribosomal protein L30)
- RPL31 (ribosomal protein L31)
- RPL32 (ribosomal protein L32)
- RPL34 (ribosomal protein L34)
- RPL8 (ribosomal protein L8)
- RPL9 (ribosomal protein L9)
- RPLP0 (ribosomal protein lateral stalk subunit P0)
- RPS15A (ribosomal protein S15a)
- RPS16 (ribosomal protein S16)
- RPS18 (ribosomal protein S18)
- RPS23 (ribosomal protein S23)
- RPS4X (ribosomal protein S4 X-linked)
- RPS5 (ribosomal protein S5)
- RPS7 (ribosomal protein S7)
- SEMA7A (semaphorin 7A (JohnMiltonHagen blood group))
- STAG1 (STAG1 cohesin complex component)
- TAF10 (TATA-box binding protein associated factor 10)
- TAGLN (transgelin)
- TGFB1I1 (transforming growth factor beta 1 induced transcript 1)
- TGM2 (transglutaminase 2)
- TRIO (trio Rho guanine nucleotide exchange factor)
- TRIP13 (thyroid hormone receptor interactor 13)
- TSC22D2 (TSC22 domain family member 2)
- TTC3 (tetratricopeptide repeat domain 3)
- TUBA1C (tubulin alpha 1c)
- TUBB6 (tubulin beta 6 class V)
- UACA (uveal autoantigen with coiled-coil domains and ankyrin repeats)
- UBE2S (ubiquitin conjugating enzyme E2 S)
- UNC119B (unc-119 lipid binding chaperone B)
- YBX3 (Y-box binding protein 3)
- ZBTB21 (zinc finger and BTB domain containing 21)

Lower abundance (97):
ABHD14B ABI3BP ACYP1 ADNP ALDH5A1 AP3S2 BCKDHA BKGD BNIP3 BPTF BRCC3 BRI3BP C8orf82 CD99L2 CENPM CHCHD1 CLN5 CNTN1 COMMD5 CPSF4 CPSF7 CPT1A DAAM1 DECR1 DNAAF10
DPP7 DUSP12 ERCC4 ETFDH EVPL FABP3 FARP2 FGFRL1 FRA1D GPR179 HDHD3 HM13 ITFG1 KANSL3 KBTBD2 KIF18B LOC105375028 LRRC37A5P MAEA MAFG MESTP4 MINK1 MRPS24 MT-ATP8 MUC3A
NAA30 NIPSNAP1 NOL3 NT5C3A PACS1 PDCD6 PDF PDXP PIGG PLEKHA6 POP4 PRCC PSAP PSPH PTRH2 PYROXD2 RAB25 RABIF RBM33 REPIN1 RNF138 SAMD4B SBNO1 SDHA SENP1
SERPINB1 SLC39A6 SLC6A16 SLITRK5 SULF2 SUPV3L1 SURF1 TBC1D22A TBC1D23 THOC5 TIMM22 TMEM205 TMEM40 TMSB4Y UBXN7 URB1 VDAC2 VEZF1 VPS37B XRN1 ZNF318 ZNF512B

Gene set: Hs-633T
cell line derived from Other Sarcomas Tumour (Cell Model Passports, SIDM00667)
Link: https://cellmodelpassports.sanger.ac.uk/passports/SIDM00667
